GO term: RNA helicase activity
Species: Gallus gallus
Database: Gene Ontology annotations
Description: Unwinding of an RNA helix, driven by ATP hydrolysis.
Identifier: GO:0003724
Synonyms: ATP-dependent RNA helicase activity
Parent terms: is a helicase activity; is a ATP-dependent activity, acting on RNA; is a catalytic activity, acting on RNA
Child terms with annotated genes: 5'-3' RNA helicase activity (4); 3'-5' RNA helicase activity (5)
Aspect: molecular function
Evidence codes: IBA biological aspect of ancestor; IEA electronic annotation; ISS sequence or structural similarity

Genes annotated directly (4):
- DDX1 (DEAD-box helicase 1): enables, IEA; IBA; ISS
- DHX30 (DExH-box helicase 30): enables, IEA; IBA; ISS
- G3BP1 (G3BP stress granule assembly factor 1): enables, IBA; IEA
- SUPV3L1 (Suv3 like RNA helicase): enables, IEA; ISS

Genes annotated directly: enables, IEA (26):
DHX29, A0A8V0WZX0, DHX33, DDX28, LOC121108097, A0A8V1A712, IFIH1, DHX34, FANCM, DHX32, HELZ, DDX59, TDRD9, DHX15, DHX57, DHX38, SNRNP200, DDX52, DDX47, A0A8V1A7M6, DHX40, YTHDC2, AQR, DDX6, DHX58,
DHX35

Genes annotated directly: enables, IEA; IBA (30):
DDX10 DDX18 LOC121112994 EIF4A3 DDX46 DDX17 DDX19 DDX31 SKIV2L2 LOC423693 DDX21 DDX41 DDX43 DDX5 EIF4A2 UPF1 DDX4 DDX54 DDX51 DDX55 SKIV2L DHX36 DDX3X DDX20 DDX42
DDX27 DHX8 DDX49 DDX24 DDX25

Further genes annotated to more specific terms (3):
- MOV10L1 (Mov10 RISC complex RNA helicase like 1)
- MOV10 (Mov10 RISC complex RNA helicase)
- IGHMBP2 (immunoglobulin mu binding protein 2)
